Compounds and their targets, Probes & Drugs
Organism: Homo sapiens

PD158979: REP (biochemical pActivity 5.76); HRH1 (cellular pActivity 5.4)
PD217843: REP (biochemical pActivity 5.77)
PD246260: REP (biochemical pActivity 5.78)
PD218344: REP (biochemical pActivity 5.81)
TEICOPLANIN A2-3: REP (biochemical pActivity 5.82)
Teichomycin: REP (biochemical pActivity 5.84)
Calpain Inhibitor II: REP (biochemical pActivity 5.84)
teicoplanin aglycone: REP (biochemical pActivity 5.84)
PD004568: REP (biochemical pActivity 5.86)
ISOBAVACHALCONE: REP (biochemical pActivity 5.86)
CARACEMIDE: REP (biochemical pActivity 5.88); ACHE (inhibitor)
GRL-0667: REP (biochemical pActivity 5.96); 1A (biochemical pActivity 6.49)
SGC3027: REP (biochemical pActivity 5.96); PRMT7 (inhibitor; biochemical pActivity 8.62; cellular pActivity 6.08)
PD061846: REP (biochemical pActivity 5.98)
SARS-CoV-2-IN-6: REP (biochemical pActivity 5.98)
SENNOSIDE A: REP (biochemical pActivity 6.0)
compound 23 [PMID: 33786375]: REP (biochemical pActivity 6.0)
PD170356: REP (biochemical pActivity 6.0); MGLL (covalent; biochemical pActivity 7.26)
PD242647: REP (biochemical pActivity 6.03)
GC-376 free acid: REP (biochemical pActivity 6.04)
PD225099: REP (biochemical pActivity 6.05); FBA1 (covalent; biochemical pActivity 7.89)
Auranofin: REP (biochemical pActivity 6.1)
compound 19 [PMID: 34347470]: REP (biochemical pActivity 6.1)
PD241757: REP (biochemical pActivity 6.1)
Remdesivir: REP (biochemical pActivity 6.11)
PHENYLMERCURIC ACETATE: REP (biochemical pActivity 6.15)
PYROMELLITIC ACID: REP (biochemical pActivity 6.15)
Jun9-72-2: REP (biochemical pActivity 6.17; cellular pActivity 6.17)
compound 3 [PMID: 16884309]: REP (biochemical pActivity 6.18)
PD160959: REP (biochemical pActivity 6.22)
XR8-24: REP (biochemical pActivity 6.22; cellular pActivity 6.34)
ALDOXORUBICIN: REP (biochemical pActivity 6.24); TOP2A (inhibitor; drug target); TOP2B (modulator)
PD095907: REP (biochemical pActivity 6.25)
V2043: REP (biochemical pActivity 6.26); F (biochemical pActivity 7.01)
compound 16 [PMID: 34408808]: REP (biochemical pActivity 6.28)
NT157: REP (biochemical pActivity 6.32)
compound 5 [Zhang et al., 2021]: REP (biochemical pActivity 6.34)
PD193555: REP (biochemical pActivity 6.35)
compound 19 [PMID: 33979649]: REP (biochemical pActivity 6.36)
(±)-MMT5-14 : REP (biochemical pActivity 6.36)
